microRNA set: primary miRNA processing (GO:0031053)
Species: Homo sapiens
Database: miEAA, GO Annotations indirect mature

microRNAs (273):
hsa-let-7a-3p, hsa-let-7a-5p, hsa-let-7b-3p, hsa-let-7c-3p, hsa-let-7e-5p, hsa-let-7f-1-3p, hsa-let-7f-2-3p, hsa-let-7f-5p, hsa-let-7g-5p, hsa-miR-1-3p, hsa-miR-103a-3p, hsa-miR-106a-3p, hsa-miR-106b-5p, hsa-miR-107, hsa-miR-10a-3p, hsa-miR-1185-1-3p, hsa-miR-1185-2-3p, hsa-miR-1197, hsa-miR-1208, hsa-miR-1224-3p, hsa-miR-1228-3p, hsa-miR-122b-3p, hsa-miR-1237-5p, hsa-miR-124-3p, hsa-miR-1246,
hsa-miR-1251-3p, hsa-miR-1255a, hsa-miR-1255b-5p, hsa-miR-125a-5p, hsa-miR-1260b, hsa-miR-1266-3p, hsa-miR-1267, hsa-miR-1276, hsa-miR-128-3p, hsa-miR-1285-3p, hsa-miR-1296-5p, hsa-miR-1301-3p, hsa-miR-1303, hsa-miR-1307-3p, hsa-miR-130b-3p, hsa-miR-132-3p, hsa-miR-1323, hsa-miR-1324, hsa-miR-140-3p, hsa-miR-142-5p, hsa-miR-143-3p, hsa-miR-143-5p, hsa-miR-145-3p, hsa-miR-145-5p, hsa-miR-146a-5p,
hsa-miR-148a-3p, hsa-miR-148a-5p, hsa-miR-155-5p, hsa-miR-15a-5p, hsa-miR-15b-5p, hsa-miR-16-2-3p, hsa-miR-16-5p, hsa-miR-17-5p, hsa-miR-181a-5p, hsa-miR-183-5p, hsa-miR-186-5p, hsa-miR-188-5p, hsa-miR-18a-3p, hsa-miR-18a-5p, hsa-miR-18b-5p, hsa-miR-191-5p, hsa-miR-1914-5p, hsa-miR-192-3p, hsa-miR-192-5p, hsa-miR-193a-5p, hsa-miR-193b-3p, hsa-miR-195-3p, hsa-miR-195-5p, hsa-miR-196a-3p, hsa-miR-196a-5p,
hsa-miR-196b-5p, hsa-miR-197-3p, hsa-miR-199a-5p, hsa-miR-19b-3p, hsa-miR-200a-3p, hsa-miR-200b-3p, hsa-miR-203a-3p, hsa-miR-204-5p, hsa-miR-205-5p, hsa-miR-206, hsa-miR-20a-5p, hsa-miR-20b-5p, hsa-miR-21-3p, hsa-miR-211-5p, hsa-miR-2115-3p, hsa-miR-212-3p, hsa-miR-215-5p, hsa-miR-216a-5p, hsa-miR-216b-3p, hsa-miR-216b-5p, hsa-miR-218-5p, hsa-miR-222-3p, hsa-miR-2276-5p, hsa-miR-23a-3p, hsa-miR-23b-5p,
hsa-miR-24-3p, hsa-miR-26a-5p, hsa-miR-26b-5p, hsa-miR-27a-3p, hsa-miR-27b-3p, hsa-miR-29b-1-5p, hsa-miR-300, hsa-miR-302a-5p, hsa-miR-30a-5p, hsa-miR-30b-5p, hsa-miR-30c-1-3p, hsa-miR-30c-5p, hsa-miR-30d-5p, hsa-miR-30e-3p, hsa-miR-31-3p, hsa-miR-3117-3p, hsa-miR-3129-3p, hsa-miR-3156-5p, hsa-miR-3169, hsa-miR-3185, hsa-miR-3187-5p, hsa-miR-323a-3p, hsa-miR-324-5p, hsa-miR-328-5p, hsa-miR-329-3p,
hsa-miR-335-5p, hsa-miR-338-5p, hsa-miR-33a-3p, hsa-miR-340-5p, hsa-miR-342-3p, hsa-miR-34a-5p, hsa-miR-3529-3p, hsa-miR-361-5p, hsa-miR-3613-3p, hsa-miR-362-3p, hsa-miR-3622b-5p, hsa-miR-367-5p, hsa-miR-3674, hsa-miR-3682-3p, hsa-miR-371a-5p, hsa-miR-371b-5p, hsa-miR-372-5p, hsa-miR-373-5p, hsa-miR-374a-3p, hsa-miR-376a-3p, hsa-miR-376b-3p, hsa-miR-381-3p, hsa-miR-424-5p, hsa-miR-425-5p, hsa-miR-4290,
hsa-miR-431-5p, hsa-miR-4311, hsa-miR-4423-5p, hsa-miR-4446-5p, hsa-miR-4447, hsa-miR-4469, hsa-miR-4472, hsa-miR-4477a, hsa-miR-4488, hsa-miR-4502, hsa-miR-4539, hsa-miR-4638-5p, hsa-miR-4641, hsa-miR-4660, hsa-miR-4666a-3p, hsa-miR-4695-3p, hsa-miR-4697-5p, hsa-miR-4700-3p, hsa-miR-4709-3p, hsa-miR-4724-5p, hsa-miR-4732-5p, hsa-miR-4740-5p, hsa-miR-4755-5p, hsa-miR-4757-5p, hsa-miR-4762-5p,
hsa-miR-4781-3p, hsa-miR-4786-3p, hsa-miR-4786-5p, hsa-miR-4789-5p, hsa-miR-4795-3p, hsa-miR-483-5p, hsa-miR-484, hsa-miR-486-5p, hsa-miR-491-5p, hsa-miR-495-5p, hsa-miR-497-5p, hsa-miR-5006-3p, hsa-miR-5008-3p, hsa-miR-503-3p, hsa-miR-503-5p, hsa-miR-5047, hsa-miR-505-3p, hsa-miR-5089-3p, hsa-miR-5094, hsa-miR-513a-5p, hsa-miR-5189-5p, hsa-miR-519d-3p, hsa-miR-532-5p, hsa-miR-539-5p, hsa-miR-548av-3p,
hsa-miR-548c-3p, hsa-miR-548g-3p, hsa-miR-548o-3p, hsa-miR-551b-5p, hsa-miR-552-5p, hsa-miR-5582-3p, hsa-miR-5583-5p, hsa-miR-5586-3p, hsa-miR-5590-3p, hsa-miR-5680, hsa-miR-5693, hsa-miR-570-3p, hsa-miR-5702, hsa-miR-580-3p, hsa-miR-583, hsa-miR-590-5p, hsa-miR-6072, hsa-miR-612, hsa-miR-615-3p, hsa-miR-616-5p, hsa-miR-622, hsa-miR-623, hsa-miR-624-3p, hsa-miR-642a-5p, hsa-miR-6499-3p,
hsa-miR-6501-5p, hsa-miR-6516-5p, hsa-miR-652-3p, hsa-miR-655-5p, hsa-miR-657, hsa-miR-6721-5p, hsa-miR-6722-5p, hsa-miR-6737-3p, hsa-miR-6744-3p, hsa-miR-6744-5p, hsa-miR-675-3p, hsa-miR-6795-5p, hsa-miR-6832-3p, hsa-miR-6832-5p, hsa-miR-6838-5p, hsa-miR-6857-3p, hsa-miR-6860, hsa-miR-6866-5p, hsa-miR-6872-3p, hsa-miR-6882-5p, hsa-miR-6885-5p, hsa-miR-6887-5p, hsa-miR-6889-3p, hsa-miR-6891-3p, hsa-miR-6892-3p,
hsa-miR-7-1-3p, hsa-miR-7-2-3p, hsa-miR-708-3p, hsa-miR-708-5p, hsa-miR-7109-5p, hsa-miR-7152-5p, hsa-miR-7156-3p, hsa-miR-7157-3p, hsa-miR-7158-3p, hsa-miR-744-3p, hsa-miR-760, hsa-miR-7843-3p, hsa-miR-8485, hsa-miR-877-3p, hsa-miR-877-5p, hsa-miR-885-3p, hsa-miR-92a-2-5p, hsa-miR-92a-3p, hsa-miR-92b-3p, hsa-miR-93-5p, hsa-miR-937-5p, hsa-miR-944, hsa-miR-98-3p
